Gene list: TG(20:2n6/22:1(13Z)/20:4(8Z,11Z,14Z,17Z))
Species: Homo sapiens
Database: Harmonizome dataset HMDB Metabolites of Enzymes
Link: http://www.hmdb.ca/metabolites/HMDB53441
Set type: metabolite
Association: protein-metabolite associations by manual literature curation
Measurement: association by literature curation

Genes (34):
- APOA1 (apolipoprotein A1)
- APOA4 (apolipoprotein A4)
- APOA5 (apolipoprotein A5)
- APOB (apolipoprotein B)
- APOC3 (apolipoprotein C3)
- APOE (apolipoprotein E)
- CD36 (CD36 molecule (CD36 blood group))
- CEL (carboxyl ester lipase)
- CES1 (carboxylesterase 1)
- CETP (cholesteryl ester transfer protein)
- CPT1A (carnitine palmitoyltransferase 1A)
- CPT1B (carnitine palmitoyltransferase 1B)
- CPT2 (carnitine palmitoyltransferase 2)
- DGAT1 (diacylglycerol O-acyltransferase 1)
- DGAT2 (diacylglycerol O-acyltransferase 2)
- LIPA (lipase A, lysosomal acid type)
- LIPC (lipase C, hepatic type)
- LIPE (lipase E, hormone sensitive type)
- LIPF (lipase F, gastric type)
- LIPG (lipase G, endothelial type)
- LPL (lipoprotein lipase)
- MGLL (monoglyceride lipase)
- MOGAT1 (monoacylglycerol O-acyltransferase 1)
- MOGAT2 (monoacylglycerol O-acyltransferase 2)
- MOGAT3 (monoacylglycerol O-acyltransferase 3)
- MTTP (microsomal triglyceride transfer protein)
- P4HB (prolyl 4-hydroxylase subunit beta)
- PLB1 (phospholipase B1)
- PNLIP (pancreatic lipase)
- PNLIPRP1 (pancreatic lipase related protein 1)
- PNLIPRP2 (pancreatic lipase related protein 2 (gene/pseudogene))
- PNPLA3 (patatin like domain 3, 1-acylglycerol-3-phosphate O-acyltransferase)
- PNPLA4 (patatin like domain 4, phospholipase and triacylglycerol lipase)
- SLC27A1 (solute carrier family 27 member 1)
